Organism: Rattus norvegicus
Source: miEAA, GO Annotations indirect mature

microRNAs (1):
rno-miR-9a-5p

microRNA set: negative regulation of secretion (GO:0051048)
